Organism: Homo sapiens
Source: miEAA, miRTarBase mature

microRNAs (1):
hsa-miR-26b-5p

microRNA set: TCN1
